# Proprotein convertase subtilisin/kexin family (PCSK)

Organism: Homo sapiens
Source: HGNC gene groups

Proprotein convertases are a family of proteins that activate other proteins. Many proteins are inactive when they are first synthesized, because they contain chains of amino acids that block their activity. Proprotein convertases remove those chains and activate the protein. The prototypical proprotein convertase is furin. Proprotein convertases have medical significance, because they are involved in many important biological processes, such as cholesterol synthesis. Compounds called proprotein convertase inhibitors can block their action, and block the target proteins from becoming active. Many proprotein convertases, especially furin and PACE4, are involved in pathological processes such as viral infection, inflammation, hypercholesterolemia, and cancer, and have been postulated as therapeutic targets for some of these diseases.

Members (9):
- FURIN (furin, paired basic amino acid cleaving enzyme)
- MBTPS1 (membrane bound transcription factor peptidase, site 1)
- PCSK1 (proprotein convertase subtilisin/kexin type 1)
- PCSK2 (proprotein convertase subtilisin/kexin type 2)
- PCSK4 (proprotein convertase subtilisin/kexin type 4)
- PCSK5 (proprotein convertase subtilisin/kexin type 5)
- PCSK6 (proprotein convertase subtilisin/kexin type 6)
- PCSK7 (proprotein convertase subtilisin/kexin type 7)
- PCSK9 (proprotein convertase subtilisin/kexin type 9)

Identifier: HGNC group 973
